GO term: delta DNA polymerase complex
Species: Dictyostelium discoideum
Database: Gene Ontology annotations
Description: A multimeric DNA polymerase enzyme complex which differs in composition amongst species; in humans it is a heterotetramer of four subunits of approximately 125, 50, 68 and 12kDa, while in S. cerevisiae, it has three different subunits which form a heterotrimer, and the active enzyme is a dimer of this heterotrimer. Functions in DNA replication, mismatch repair and excision repair.
Identifier: GO:0043625
Synonyms: delta-DNA polymerase complex
Parent terms: is a DNA polymerase complex; is a nuclear protein-containing complex; part of nuclear replisome
Aspect: cellular component
Evidence codes: IBA biological aspect of ancestor; IEA electronic annotation

Genes annotated directly (3):
- polD1 (DNA polymerase delta catalytic subunit): part of, IBA
- DDB_G0294609 (hypothetical protein): part of, IEA; IBA
- polD2 (DNA polymerase delta subunit 2): part of, IBA; IEA
